Organism: Arabidopsis thaliana
Source: Gene Ontology annotations
Aspect: biological process
Evidence codes: IMP mutant phenotype

Genes annotated directly (1):
- AT1G09060 (JmjC domain protein JMJ24): acts upstream of or within, IMP PMID:26119694

Further genes annotated to more specific terms (5):
AT1G54440, EMB2770, SGS3, BRM, AT3G47020

GO term: regulation of regulatory ncRNA processing
Any process that modulates the frequency, rate or extent of regulatory non-coding RNA processing.
Identifier: GO:0070920
Synonyms: regulation of gene silencing by RNA, production of guide RNA; regulation of gene silencing by RNA, production of small RNA
Parent terms: is a regulation of gene silencing by regulatory ncRNA; is a regulation of primary metabolic process
Regulates: regulates regulatory ncRNA processing
Child terms with annotated genes: regulation of siRNA processing (3); regulation of miRNA processing (2)
